Autoinflammatory disease
Homo sapiens, DisGeNET, all sources

UMLS: C3267073
Class: Disease or Syndrome

Score 0.1 to 0.3 (5):
IL1A, IL1B, MEFV, TNF, NLRP3

Score below 0.1, mostly text-mined (76):
- TNFRSF1A (TNF receptor superfamily member 1A)
- NOD2 (nucleotide binding oligomerization domain containing 2)
- IL1RN (interleukin 1 receptor antagonist)
- CASP1 (caspase 1)
- TNFAIP3 (TNF alpha induced protein 3)
- PSTPIP1 (proline-serine-threonine phosphatase interacting protein 1)
- NLRC4 (NLR family CARD domain containing 4)
- NLRP12 (NLR family pyrin domain containing 12)
- STING1 (stimulator of interferon response cGAMP interactor 1)
- ATN1 (atrophin 1)
- IL17A (interleukin 17A)
- NFKB1 (nuclear factor kappa B subunit 1)
- NLRP1 (NLR family pyrin domain containing 1)
- IL18 (interleukin 18)
- MVK (mevalonate kinase)
- TLR4 (toll like receptor 4)
- RIPK1 (receptor interacting serine/threonine kinase 1)
- CARD8 (caspase recruitment domain family member 8)
- PYCARD (PYD and CARD domain containing)
- ADA2 (adenosine deaminase 2)
- ACTB (actin beta)
- STS (steroid sulfatase)
- CAPS (calcyphosine)
- CECR (cat eye syndrome chromosome region)
- CRP (C-reactive protein)
- CTLA4 (cytotoxic T-lymphocyte associated protein 4)
- DNASE2 (deoxyribonuclease 2, lysosomal)
- ELK3 (ETS transcription factor ELK3)
- EPHB1 (EPH receptor B1)
- GLI3 (GLI family zinc finger 3)
- IFNA1 (interferon alpha 1)
- IFNA13 (interferon alpha 13)
- IFNG (interferon gamma)
- IL6 (interleukin 6)
- IL10 (interleukin 10)
- ITGAX (integrin subunit alpha X)
- LRP1 (LDL receptor related protein 1)
- MDK (midkine)
- MYD88 (MYD88 innate immune signal transduction adaptor)
- PAPPA (pappalysin 1)
- SERPINB9 (serpin family B member 9)
- PLCG2 (phospholipase C gamma 2)
- PMAIP1 (phorbol-12-myristate-13-acetate-induced protein 1)
- PRLR (prolactin receptor)
- PSMB8 (proteasome 20S subunit beta 8)
- PTPN6 (protein tyrosine phosphatase non-receptor type 6)
- NECTIN1 (nectin cell adhesion molecule 1)
- RAB6A (RAB6A, member RAS oncogene family)
- S100A1 (S100 calcium binding protein A1)
- S100B (S100 calcium binding protein B)
- SLC6A2 (solute carrier family 6 member 2)
- SLPI (secretory leukocyte peptidase inhibitor)
- STIM1 (stromal interaction molecule 1)
- VDR (vitamin D receptor)
- IKBKG (inhibitor of nuclear factor kappa B kinase regulatory subunit gamma)
- IL36R (interleukin 36 receptor)
- NR1I2 (nuclear receptor subfamily 1 group I member 2)
- PSTPIP2 (proline-serine-threonine phosphatase interacting protein 2)
- ISG15 (ISG15 ubiquitin like modifier)
- WDR1 (WD repeat domain 1)
- ATP6AP2 (ATPase H+ transporting accessory protein 2)
- DICER1 (dicer 1, ribonuclease III)
- PPP1R15A (protein phosphatase 1 regulatory subunit 15A)
- PTPN18 (protein tyrosine phosphatase non-receptor type 18)
- IL36RN (interleukin 36 receptor antagonist)
- FOXP3 (forkhead box P3)
- IRAK4 (interleukin 1 receptor associated kinase 4)
- ERAP1 (endoplasmic reticulum aminopeptidase 1)
- RNF31 (ring finger protein 31)
- IFIH1 (interferon induced with helicase C domain 1)
- GSDMD (gasdermin D)
- NDFIP1 (Nedd4 family interacting protein 1)
- OTULIN (OTU deubiquitinase with linear linkage specificity)
- DPP9 (dipeptidyl peptidase 9)
- CGAS (cyclic GMP-AMP synthase)
- NLRC3 (NLR family CARD domain containing 3)
